# Rpc c, Retina

Organism: Danio rerio
Source: singleCellBase
Tissue: Retina

Markers, PMID 32699896 (6):
- atoh7 (atonal bHLH transcription factor 7)
- neurog1 (neurogenin 1)
- olig2 (oligodendrocyte lineage transcription factor 2)
- pou3f1 (POU class 3 homeobox 1)
- tfap2d (transcription factor AP-2 delta (activating enhancer binding protein 2 delta))
- vsx1 (visual system homeobox 1 homolog, chx10-like)

Papers: Different lineage contexts direct common pro-neural factors to specify distinct retinal cell subtypes
